microRNA set: small GTPase binding (GO:0031267)
Species: Rattus norvegicus
Database: miEAA, GO Annotations indirect mature

microRNAs (6):
- rno-miR-1-3p
- rno-miR-124-3p
- rno-miR-145-5p
- rno-miR-200a-5p
- rno-miR-200b-5p
- rno-miR-200c-5p
